X-linked spermatogenic failure 7
Rattus norvegicus, Alliance of Genome Resources disease annotations

A spermatogenic failure characterized by sperm with insufficient individualization, excessive residual cytoplasm, acrosome defects, and abnormalities of the head and flagella, resulting in significantly reduced sperm concentration and progressive motility, that has material basis in hemizygous mutation in the CT55 gene on chromosome Xq26.3.

Identifier: DOID:0070598
Synonyms: SPGFX7
Parent terms: is a X-linked recessive disease; is a spermatogenic failure
Evidence codes: IEA electronic annotation

Associated genes (10):
- 4933416I08Rikl (RIKEN cDNA 4933416I08 gene like): implicated via orthology, IEA based on CT55 (Hsa)
- Ct55 (cancer/testis antigen 55): implicated via orthology, IEA based on CT55 (Hsa)
- Ct55l1 (cancer/testis antigen 55 like 1): implicated via orthology, IEA based on CT55 (Hsa)
- Ct55l2 (cancer/testis antigen 55 like 2): implicated via orthology, IEA based on CT55 (Hsa)
- LOC120099188 (cancer/testis antigen 55-like): implicated via orthology, IEA based on CT55 (Hsa)
- LOC120099189 (cancer/testis antigen 55-like): implicated via orthology, IEA based on CT55 (Hsa)
- LOC120099190 (cancer/testis antigen 55-like): implicated via orthology, IEA based on CT55 (Hsa)
- LOC120099191 (cancer/testis antigen 55-like): implicated via orthology, IEA based on CT55 (Hsa)
- LOC120099259 (cancer/testis antigen 55-like): implicated via orthology, IEA based on CT55 (Hsa)
- LOC120099287 (cancer/testis antigen 55-like): implicated via orthology, IEA based on CT55 (Hsa)
